Disease: intellectual developmental disorder, autosomal recessive 48
Species: Homo sapiens
Database: GenCC gene-disease validity submissions
Identifier: MONDO:0014559

Genes (1):
- SLC6A17 (solute carrier family 6 member 17): limited (autosomal recessive, Ambry Genetics); limited (autosomal recessive, Illumina) PMID:23672601 PMID:25704603; strong (autosomal recessive, Labcorp Genetics (formerly Invitae)) PMID:25704603; supportive (autosomal recessive, Orphanet) PMID:25704603; 3 more
